Organism: Homo sapiens
Source: Harmonizome dataset WikiPathways Pathways 2014
Set type: pathway

Genes (79):
- ADAM10 (ADAM metallopeptidase domain 10)
- ADAM17 (ADAM metallopeptidase domain 17)
- APAF1 (apoptotic peptidase activating factor 1)
- APBB1 (amyloid beta precursor protein binding family B member 1)
- APH1A (aph-1A gamma-secretase subunit)
- APOE (apolipoprotein E)
- APP (amyloid beta precursor protein)
- ATF6 (activating transcription factor 6)
- ATP2A1 (ATPase sarcoplasmic/endoplasmic reticulum Ca2+ transporting 1)
- ATP2A2 (ATPase sarcoplasmic/endoplasmic reticulum Ca2+ transporting 2)
- ATP2A3 (ATPase sarcoplasmic/endoplasmic reticulum Ca2+ transporting 3)
- BACE1 (beta-secretase 1)
- BAD (BCL2 associated agonist of cell death)
- BID (BH3 interacting domain death agonist)
- CACNA1C (calcium voltage-gated channel subunit alpha1 C)
- CACNA1D (calcium voltage-gated channel subunit alpha1 D)
- CACNA1F (calcium voltage-gated channel subunit alpha1 F)
- CACNA1S (calcium voltage-gated channel subunit alpha1 S)
- CALM1 (calmodulin 1)
- CALM2 (calmodulin 2)
- CALM3 (calmodulin 3)
- CALML3 (calmodulin like 3)
- CALML5 (calmodulin like 5)
- CAPN1 (calpain 1)
- CAPN2 (calpain 2)
- CASP12 (caspase 12 (gene/pseudogene))
- CASP3 (caspase 3)
- CASP7 (caspase 7)
- CASP8 (caspase 8)
- CASP9 (caspase 9)
- CDK5 (cyclin dependent kinase 5)
- CDK5R1 (cyclin dependent kinase 5 regulatory subunit 1)
- CHP1 (calcineurin like EF-hand protein 1)
- CHP2 (calcineurin like EF-hand protein 2)
- CYCS (cytochrome c, somatic)
- EIF2AK3 (eukaryotic translation initiation factor 2 alpha kinase 3)
- ERN1 (endoplasmic reticulum to nucleus signaling 1)
- FADD (Fas associated via death domain)
- FAS (Fas cell surface death receptor)
- GAPDH (glyceraldehyde-3-phosphate dehydrogenase)
- GNAQ (G protein subunit alpha q)
- GRIN1 (glutamate ionotropic receptor NMDA type subunit 1)
- GRIN2A (glutamate ionotropic receptor NMDA type subunit 2A)
- GRIN2B (glutamate ionotropic receptor NMDA type subunit 2B)
- GRIN2C (glutamate ionotropic receptor NMDA type subunit 2C)
- GRIN2D (glutamate ionotropic receptor NMDA type subunit 2D)
- GSK3B (glycogen synthase kinase 3 beta)
- HSD17B10 (hydroxysteroid 17-beta dehydrogenase 10)
- IDE (insulin degrading enzyme)
- IL1B (interleukin 1 beta)
- ITPR1 (inositol 1,4,5-trisphosphate receptor type 1)
- ITPR2 (inositol 1,4,5-trisphosphate receptor type 2)
- ITPR3 (inositol 1,4,5-trisphosphate receptor type 3)
- LPL (lipoprotein lipase)
- LRP1 (LDL receptor related protein 1)
- MAPK1 (mitogen-activated protein kinase 1)
- MAPK3 (mitogen-activated protein kinase 3)
- MAPT (microtubule associated protein tau)
- MME (membrane metalloendopeptidase)
- NAE1 (NEDD8 activating enzyme E1 subunit 1)
- NCSTN (nicastrin)
- NOS1 (nitric oxide synthase 1)
- PLCB1 (phospholipase C beta 1)
- PLCB2 (phospholipase C beta 2)
- PLCB3 (phospholipase C beta 3)
- PLCB4 (phospholipase C beta 4)
- PPP3CA (protein phosphatase 3 catalytic subunit alpha)
- PPP3CB (protein phosphatase 3 catalytic subunit beta)
- PPP3CC (protein phosphatase 3 catalytic subunit gamma)
- PPP3R1 (protein phosphatase 3 regulatory subunit B, alpha)
- PPP3R2 (protein phosphatase 3 regulatory subunit B, beta)
- PSEN1 (presenilin 1)
- PSEN2 (presenilin 2)
- PSENEN (presenilin enhancer, gamma-secretase subunit)
- RYR3 (ryanodine receptor 3)
- SNCA (synuclein alpha)
- TNF (tumor necrosis factor)
- TNFRSF1A (TNF receptor superfamily member 1A)
- TP53 (tumor protein p53)

Gene list: Alzheimers Disease(Homo sapiens)
Link: http://www.wikipathways.org/instance/WP2059_r82906
